Organism: Homo sapiens
Source: Harmonizome dataset GeneRIF Biological Term Annotations
Set type: biological term
Association: gene-biological term associations from literature-supported statements describing functions of genes
Measurement: association by literature curation

Genes (10):
- FABP4 (fatty acid binding protein 4)
- INS (insulin)
- LIPE (lipase E, hormone sensitive type)
- LIPG (lipase G, endothelial type)
- NOTCH4 (notch receptor 4)
- PLIN1 (perilipin 1)
- PNPLA2 (patatin like domain 2, triacylglycerol lipase)
- PPARG (peroxisome proliferator activated receptor gamma)
- PRKAA2 (protein kinase AMP-activated catalytic subunit alpha 2)
- PRKACA (protein kinase cAMP-activated catalytic subunit alpha)

Gene set: hsl
